Disease: Rhabdomyolysis
Species: Homo sapiens
Database: DisGeNET, curated associations
UMLS: C0035410
Class: Pathologic Function

Associated genes (4):
- ACADM (acyl-CoA dehydrogenase medium chain): score 0.30; GENOMICS_ENGLAND; 0 papers
- AMPD1 (adenosine monophosphate deaminase 1): score 0.30; GENOMICS_ENGLAND; 1 papers
- CYP2C8 (cytochrome P450 family 2 subfamily C member 8): score 0.30; CTD; 1 papers
- INS (insulin): score 0.30; CTD; 1 papers
